NEK10 (Homo sapiens): relations recorded in curated interaction databases

NEK10 interacts with DDX39A (BioGRID) [PMID 32393512]; FUS (IntAct) [PMID 27460707]; HSPB1 (IntAct/BioGRID) [PMID 25277244]; KIAA0586 (BioGRID) [PMID 33961781]; MAP3K1 (BioGRID) [PMID 25260751]; MYO9A (BioGRID) [PMID 33961781]; PFDN1 (IntAct/BioGRID) [PMID 32707033]; PFDN2 (IntAct/BioGRID) [PMID 32707033]; PFDN4 (IntAct/BioGRID) [PMID 32707033]; PFDN5 (IntAct/BioGRID) [PMID 32707033]; PFDN6 (IntAct/BioGRID) [PMID 32707033]; UBA1 (IntAct) [PMID 25260751]; UBE2N (IntAct) [PMID 25260751]; UBE2V1 (IntAct) [PMID 25260751]; USP15 (BioGRID) [PMID 31952546]; VBP1 (IntAct/BioGRID) [PMID 32707033].